GO term: protein kinase activator activity
Species: Schizosaccharomyces pombe
Database: Gene Ontology annotations
Description: Binds to and increases the activity of a protein kinase, an enzyme which phosphorylates a protein.
Identifier: GO:0030295
Parent terms: is a kinase activator activity; is a protein kinase regulator activity
Child terms with annotated genes: protein serine/threonine kinase activator activity (21)
Aspect: molecular function
Evidence codes: EXP inferred from experiment; IBA biological aspect of ancestor; IDA direct assay; IEA electronic annotation; IGI genetic interaction; IMP mutant phenotype; ISO sequence orthology

Genes annotated directly (9):
- cbs2 (protein kinase activator): enables, ISO
- cdc14 (SIN component Cdc14): enables, IDA (has input sid1; part of septation initiation signaling) PMID:11384993; IBA
- cut12 (protein Cut12): enables, EXP (has input plo1) PMID:12815070
- gcn1 (translation initiation regulator Gcn1): enables, IMP (happens during cellular response to amino acid starvation; has input gcn2; part of negative regulation of cytoplasmic translational initiation in response to stress) PMID:28771613; IEA
- mcs4 (response regulator Mcs4): enables, EXP (happens during cellular response to oxidative stress; has input win1; part of positive regulation of p38MAPK cascade) PMID:23389634; EXP (happens during cellular response to oxidative stress; has input wis4; part of positive regulation of p38MAPK cascade) PMID:23389634
- mob1 (Sid2-Mob1 kinase complex regulatory subunit Mob1): enables, IGI with sid2 (has input sid2) PMID:15060149; IBA
- rad9 (checkpoint clamp complex protein Rad9): enables, IDA PMID:26499799
- skb5 (Shk1 kinase-binding protein 5): enables, IDA (has input shk1) PMID:10593886
- suc1 (cyclin-dependent protein kinase regulatory subunit Suc1): enables, IEA

Genes annotated directly: enables, IBA (5):
mob2, atg17, rpp102, rpp101, rpp103

Further genes annotated to more specific terms (20):
ras1 rhb1 rho2 cig1 gtr2 gtr1 rho1 pmh1 atg11 pch1 cig2 spo6 cdc42 ste4 pmo25 cdc13 dfp1 lsc1 ckb1 mcs2
